Organism: Gallus gallus
Source: Gene Ontology annotations
Aspect: biological process
Evidence codes: IBA biological aspect of ancestor; IDA direct assay; IEA electronic annotation; ISS sequence or structural similarity

Genes annotated directly (7):
- DAAM2 (dishevelled associated activator of morphogenesis 2): involved in, ISS
- WNT3A (Wnt family member 3A): involved in, IDA PMID:11290326
- AMER1 (APC membrane recruitment protein 1): involved in, IBA; IEA
- PSEN1 (presenilin 1): involved in, IEA; ISS
- WNT2B (Wnt family member 2B): involved in, IDA PMID:11290326
- WNT8A (Wnt family member 8A): involved in, IDA PMID:11290326
- LRRK2 (leucine rich repeat kinase 2): involved in, IBA; IEA

Genes annotated directly: involved in, IEA (9):
CDK14, DACT1, FAM53B, FZD7, GPC3, GSKIP, OTU, RNF14, ZNF703

Genes annotated directly: involved in, IBA (6):
AMER2 AMER3 PPP2R3A PTK7 RECK WWTR1

Further genes annotated to more specific terms (123):
AXIN1, ZNRF3, NKX2-5, CSNK1A1, ADGRA2, USP47, ZEB2, TPBGL, WNK1, LOC100857637, JADE1, GREM1, LGR5, CYLD, WLS, CAPRIN2, PRICKLE1, TMEM9, SFRP1, SOX9, RNF146, PPM1B, DAB2, NOG, GLI3,
UBAC2, DKK2, AMFR, DRAXIN, NPHP4, TMEM131L, CSNK1G2, RSPO3, BAMBI, GPC2, NKD1, RSPO2, TCF7L2, LATS1, SOX11, SOST, NOTUM, CTNNB1, SFRP2, INVS, A0A8V0XY91, TLE3, SMAD6, TNKS2, EGF,
PTPRU, USP8, LIMD1, FRZB, BIRC8, FERMT1, LRRK1, ILK, PTPRO, SOX17, WDR20, SOX10, GPC5, AES, CSNK1G1, LYPD6, COL1A1, HDAC1, SLC9A3R1, VPS35, ILKAP, GLI1, AXIN2, FRMD8, KANK1,
ATP6AP2, LRP4, STK11, DKK3, TMEM198, TNKS, LGR4, ZRANB1, SFRP4, RBMS3, NFKB1, PARK2, NPHP3, A0A8V0YBI2, CAV1, WDR48, CTNNBIP1, SBNO1, CSNK1D, SFRP5, TLE1, WNT11, RSPO1, STK4, GID8,
APC2, LOC100858505, FZD9, LATS2, UBR5, UBE2B, SCEL, LMBR1L, RSPO4, BICC1, LZTS2, BMP2, A0A8V0X2U4, CSNK1E, PPP2CA, APC, EGFR, PFDN5, A0A8V0YYM3, NEK4, ADNP, DAB2IP, FZD6

GO term: regulation of canonical Wnt signaling pathway
Any process that modulates the rate, frequency, or extent of the Wnt signaling pathway through beta-catenin, the series of molecular signals initiated by binding of a Wnt protein to a frizzled family receptor on the surface of the target cell, followed by propagation of the signal via beta-catenin, and ending with a change in transcription of target genes.
Identifier: GO:0060828
Synonyms: regulation of canonical Wnt receptor signaling pathway; regulation of canonical Wnt receptor signalling pathway; regulation of canonical Wnt-activated signaling pathway; regulation of Wnt receptor signaling pathway through beta-catenin
Parent terms: is a regulation of Wnt signaling pathway
Regulates: regulates canonical Wnt signaling pathway
Child terms with annotated genes: negative regulation of canonical Wnt signaling pathway (76); positive regulation of canonical Wnt signaling pathway (62)
